Organism: Homo sapiens
Source: DisGeNET, all sources
Class: Disease or Syndrome

Score below 0.1, mostly text-mined (15):
VEGFA, AGER, CD34, CSF3, EDN1, F11, FGF2, HMGB1, PFKFB3, MOK, SDC4, TNF, RIC3, PTCRA, MIR224

Disease: Lower limb ischemia
UMLS: C0340565
